Gene list: increased susceptibility to experimental autoimmune encephalomyelitis
Species: Mus musculus (genes given as human orthologs)
Database: Harmonizome dataset MPO Gene-Phenotype Associations
Description: greater likelihood that an organism will develop disease symptoms similar to human multiple sclerosis upon induction with antigens to Myelin Basic Protein (MBP), Proteolipid Protein (PLP), and/or Myelin Oligodendrocyte glycoprotein (MOG) (Mammalian Phenotype Ontology, MP_0004799)
Link: http://www.informatics.jax.org/searches/Phat.cgi?id=MP:0004799
Set type: phenotype
Association: gene-phenotype associations from phenotyping studies of knockout mice
Measurement: association by various assays depending on phenotype

Genes (52):
TNFSF10, TNFRSF1A, IFNGR1, ICOS, NGFR, MR1, NFIL3, ENTPD7, CBLB, PGAP3, CNTF, IFNG, IFNB1, IL25, CX3CR1, MBP, MMP2, NOS2, USP25, ACKR4, MOG, IL9R, PDCD1, VTCN1, CXCL10,
CD74, TIGIT, GADD45B, MPO, BTLA, IL27, ZC3H12D, IL21R, PTPRZ1, CD200, MAP4K1, HLA-E, CD19, MAPK3, CD274, HRH3, VWF, CD300LF, HCST, CD276, TNFRSF1B, NR3C1, RNF128, CD247, SIT1,
LGALS1, IL21
